Organism: Dictyostelium discoideum
Source: Gene Ontology annotations
Aspect: biological process
Evidence codes: IBA biological aspect of ancestor

Genes annotated directly (2):
- DDB_G0268678 (TH1 family protein): involved in, IBA
- DDB_G0284195 (hypothetical protein): involved in, IBA

GO term: negative regulation of transcription elongation by RNA polymerase II
Any process that stops, prevents, or reduces the frequency, rate or extent of transcription elongation, the extension of an RNA molecule after transcription initiation and promoter clearance by the addition of ribonucleotides, catalyzed by RNA polymerase II.
Identifier: GO:0034244
Synonyms: negative regulation of RNA elongation from RNA polymerase II promoter; negative regulation of transcription elongation from RNA polymerase II promoter
Parent terms: is a negative regulation of DNA-templated transcription, elongation; is a regulation of transcription elongation by RNA polymerase II
Regulates: negatively regulates transcription elongation by RNA polymerase II
